Organism: Homo sapiens
Source: Enrichr library huMAP
Set type: proteins that physically interact with the named protein or belong to its complex
Resource: http://proteincomplexes.org/

Genes (26):
AMPH, ATP4A, CALB2, CAMK2A, CAMKV, CDH13, CRMP1, DCLK1, DPYSL3, GNG2, GPM6B, GRIA2, HPCA, L1CAM, MAPT, NAPB, NCALD, RAB6B, SNAP91, SNCB, STX1A, STX1B, STXBP1, SYN1, SYT1,
VSNL1

Set: SYP
